Organism: Bos taurus
Source: Gene Ontology annotations
Aspect: biological process
Evidence codes: IEA electronic annotation

Genes annotated directly (1):
- GSK3B (glycogen synthase kinase 3 beta): involved in, IEA

GO term: regulation of microtubule anchoring at centrosome
Any process that modulates the frequency, rate or extent of microtubule anchoring at centrosome.
Identifier: GO:0150101
Parent terms: is a regulation of microtubule cytoskeleton organization
Regulates: regulates microtubule anchoring at centrosome
